head
Danio rerio, FishEnrichr library Anatomy GeneRIF Predicted zscore

Set type: genes predicted for the term from their co-expression with genes already linked to it

Genes (37):
- amotl2a (angiomotin like 2a)
- angptl2b (angiopoietin like 2b)
- boc (BOC cell adhesion associated, oncogene regulated)
- cdh2 (cadherin 2, type 1, N-cadherin (neuronal))
- cdon (cell adhesion associated, oncogene regulated)
- cemip2 (cell migration inducing hyaluronidase 2)
- col12a1a (collagen, type XII, alpha 1a)
- col4a5 (collagen type IV alpha 5 chain)
- col4a6 (collagen, type IV, alpha 6)
- crabp2a (cellular retinoic acid binding protein 2, a)
- dld (deltaD)
- dlx3b (distal-less homeobox 3b)
- fbn3 (fibrillin 3)
- fgfr1a (fibroblast growth factor receptor 1a)
- fgfr2 (fibroblast growth factor receptor 2)
- frem1b (Fras1 related extracellular matrix 1b)
- gli2a (GLI family zinc finger 2a)
- gli2b (GLI family zinc finger 2b)
- gpc4 (glypican 4)
- hmcn2 (hemicentin 2)
- lama5 (laminin subunit alpha 5)
- lamb1a (laminin subunit beta 1a)
- mdka (midkine a)
- myh10 (myosin, heavy chain 10, non-muscle)
- myo1b (myosin IB)
- net1 (neuroepithelial cell transforming 1)
- notch3 (notch receptor 3)
- plxnb2a.1 (plexin b2a, tandem duplicate 1)
- ptch2 (patched 2)
- smo (smoothened, frizzled class receptor)
- sox9a (SRY-box transcription factor 9a)
- sulf1 (sulfatase 1)
- tfap2a (transcription factor AP-2 alpha)
- vangl2 (VANGL planar cell polarity protein 2)
- wls (Wnt ligand secretion mediator)
- wnt5b (wingless-type MMTV integration site family, member 5b)
- yap1 (Yes1 associated transcriptional regulator)
